Organism: Caenorhabditis elegans
Source: Gene Ontology annotations
Aspect: biological process
Evidence codes: IBA biological aspect of ancestor; IEA electronic annotation; ISS sequence or structural similarity

Genes annotated directly (1):
- pgap-2 (Post-GPI attachment to proteins factor 2): involved in, ISS; IBA

Genes annotated directly: involved in, IEA; IBA (10):
pigc-1 F35C11.4 ZK792.7 pigv-1 pigm-1 piga-1 pigg-1 pign-1 pigo-1 pigw-1

Genes annotated directly: involved in, IEA (8):
pigq-1, pigu-1, mppe-1, pigl-1, F49E8.8, pigk-1, pgap-3, pigs-1

Genes annotated directly: involved in, IBA (10):
- T23B12.5 (Post-GPI attachment to proteins factor 2)
- arv-1 (Protein ARV)
- Y48E1B.17 (PIG-P domain-containing protein)
- F49E12.12 (uncharacterized protein)
- bus-24 (Post-GPI attachment to proteins factor 2-like)
- ZK185.4 (Frag1/DRAM/Sfk1)
- C14B9.3 (uncharacterized protein)
- pigb-1 (Mannosyltransferase)
- F36H9.5 (uncharacterized protein)
- Y38F1A.8 (Serpentine Receptor, class T)

GO term: GPI anchor biosynthetic process
The chemical reactions and pathways resulting in the formation of a glycosylphosphatidylinositol (GPI) anchor that attaches some membrane proteins to the lipid bilayer of the cell membrane. The phosphatidylinositol group is linked via the C-6 hydroxyl residue of inositol to a carbohydrate chain which is itself linked to the protein via an ethanolamine phosphate group, its amino group forming an amide linkage with the C-terminal carboxyl of the protein. Some GPI anchors have variants on this canonical linkage.
Identifier: GO:0006506
Synonyms: glycosylphosphatidylinositol biosynthesis; glycosylphosphatidylinositol biosynthetic process; GPI anchor anabolism; GPI anchor biosynthesis; GPI anchor formation; GPI anchor synthesis
Parent terms: is a GPI anchor metabolic process; is a glycolipid biosynthetic process; is a glycerophospholipid biosynthetic process; part of GPI anchored protein biosynthesis
